ZEB2 (zinc finger E-box binding homeobox 2)
Homo sapiens, ChIP-Atlas target genes

Method: ChIP-seq peaks within 1 kb of the transcription start site, averaged over public experiments; at most 1,000 genes are listed

Genes ranked by mean peak score (1000):
PPP6R3, ZNF165, BRPF1, MAP7, DHCR7, HARBI1, ATG13, SFSWAP, GTF2H4, SETD1A, FEM1A, TAF3, PSMC3, RAD51AP1, FERRY3, TIMM22, PPP1R37, MMACHC, CCDC163, NDUFS3, KBTBD4, GSPT1, GSK3A, FBXO8, CEP44,
GARS1, PAFAH2, AP2S1, ARL1, FBXL19, CMSS1, TSNAXIP1, RANBP10, NUCKS1, CALCOCO1, OLFM2, LRRC8B, PRRC2B, AHCYL2, SNRNP35, DFFB, CEP104, SMARCE1, AURKAIP1, FDXACB1, CFAP68, TRUB2, COQ4, PDXDC1, DDX23,
PDE12, NDUFS7, IFRD2, BANP, CRKL, PARD6B, TOP3B, GGA1, ARMC8, ST3GAL2, EXOSC8, PRCC, UFD1, CDC45, BCL2L1, SLC25A51, UNK, NOP16, HIGD2A, TMEM59, H4C8, BOD1, IFTAP, TNPO3, SOCS2,
CLPB, F11R, NUF2, CMPK2, ZMPSTE24, GGNBP2, VCPIP1, C8orf44-SGK3, TELO2, STX18, LEMD3, TOR1AIP1, MPC1, ZNF225, CCDC174, SLC4A2, CDK5, EPS15, CRTC2, TMTC3, CEP290, CHMP4B, PHF12, PHB1, CALR3,
C19orf44, ATMIN, SIRT2, NFKBIB, ZNF444, LARS1, NHLRC2, DCLRE1A, GBA1, CCDC124, INTS9, HMBOX1, UBE3B, ZNF180, PANK4, TEX19, SSBP1, CCAR2, AP3S2, SUPT7L, SLC4A1AP, IQGAP2, TPR, ODR4, SCNM1,
LYSMD1, NUFIP2, ZNF408, EXD2, ARHGAP1, ZSCAN22, C1orf159, RTTN, CTNNA2, FBXW11, CSTF2T, SLC37A4, TIMM9, NUDCD1, KIAA0586, ZFYVE1, TBC1D22A, PEMT, NME1-NME2, NME1, UQCC4, MED15, KDF1, GTPBP3, DSTYK,
ZBTB45, TMEM101, ZNF571, ZNF540, SMG7, TMEM9, TSSC4, INTS12, GSTCD, DNAJB12, PRRG2, NOSIP, GRK1, GPR137, ING3, CEP85, DEAF1, USP48, ZFP62, ZSCAN5A, USP30, PPIL2, ARF5, DYNC2I2, UBR2,
ITGB3BP, EFCAB7, TCP11L2, SF3A3, DNAJC9, USP36, CNPY2, NOL8, CENPP, TMEM248, TMC6, NR1H3, ACP2, SF3B6, FAM228B, RGS3, SLC5A11, PIH1D2, NKAPD1, TMEM222, TRIP4, CHRNA5, ZSWIM7, TTC19, ERCC6,
UCKL1, MPZL3, STPG1, NIPAL3, ZNF561, MRPL40, HIRA, DMAP1, GOLGA3, TUT1, WDPCP, MDH1, LPIN3, REXO4, TFPT, PRPF31, MRPL24, RBBP5, TMEM115, YIPF2, TIMM29, PRR14, PCGF5, SLC33A2, KMT2B,
TTC13, ORMDL3, DFFA, INO80B, PPP1R12B, VIPAS39, AHSA1, NFKBIL1, ATP6V1G2, BPNT1, IRF6, EIF1AD, BANF1, TCEA2, IL1R1, LSR, DCAF10, VPS33A, SYMPK, MRTFB, ZNF3, UTP3, DDX5, WDR83OS, WDR83,
FOXO3, FOXA3, CIC, SCAND1, GTF2H2C_2, GTF2H2C, RPL37, BTRC, AP1G1, RTEL1, SEC23B, TBCE, PHF13, RALBP1, CCDC97, PICK1, LNX1, MRPL38, RPS29, QTGAL, NCDN, KIAA0319L, TRIB3, ASNS, BMS1,
HIKESHI, B3GALNT2, C1orf174, MED23, LIMS1, FAM168A, CYREN, FASTKD1, PAXBP1, CAPNS1, STX16, VILL, ZNF391, POLR1D, NDUFB3, LNX2, HYCC2, DYNC1I2, NDEL1, SLC33A1, GTPBP2, TAF11, ANKS1A, ZNF565, ZNF146,
AHCTF1, MICOS13, HSD11B1L, PAF1, MST1, TTC33, VPS52, RPS18, POLR2J3, PRKAR1A, TMC4, GFI1B, THRAP3, SMG8, TTI2, SFN, SLC25A53, SUFU, LRP6, KMT5A, CTNNA1, ACTR1A, CDK5RAP2, CTDP1, BTNL10P,
VPS50, HEPACAM2, BRWD1, SOCS3, SLC29A2, TMEM258, FEN1, SLC35B4, PNKD, AAMP, SLX9, TSC2, PUS10, PEX13, NTHL1, STAT6, RPS26, GPN3, FAM216A, SNX17, EIF2B4, ZNF621, SDCCAG8, CEP170, CXXC1,
DMXL1, RPS7, HMBS, SEC22B, NUDT13, MTF2, VPS26C, NTAN1, SELENOH, MARCHF6, WTAP, SOD2, RIC8B, HPN, ZNF200, NUDCD3, SRCAP, LOC730183, KCTD5, FNTB, DDX49, COPE, ATG4C, ORAI3, ZFP30,
SNX8, EEF1AKMT4-ECE2, EEF1AKMT4, ALG3, CAPN15, BRF2, SEC13, SLC7A11, ASCC1, ANAPC16, SLC24A1, INTS14, SCAF1, ZSWIM9, LIG1, TMEM141, MYCL, DENR, MGST3, H4C3, CFAP36, DESI2, NDUFAF3, DALRD3, TMEM69,
YJU2, POLR3D, PDCD6, ISG20, MRPS31, KAT8, CLEC16A, PEX3, MAD2L1BP, ADAT2, MTBP, MRPL13, SLC25A19, COX7C, GTF2H2, PRCP, PPRC1, DDIAS, ZNF227, VPS13B, MAN2C1, ELOC, RPS19, EPB41L4B, HSCB,
CHEK2, MYO1D, TGM2, CCDC186, CATSPERG, MLEC, SERPINI1, PDCD10, MRPL37, CYB5R5, PEF1, INVS, ERP44, HDAC8, CSNK1A1, PGAP2, NUP155, ZNF140, YBEY, MCM3AP, SYNGR4, TNFAIP1, IFT20, RPGRIP1L, FTO,
BUB1B, RPL23A, NEK2, RBL1, ZNF223, KLHL26, NFYC, PNPLA6, LLGL2, ZNF226, STARD10, ZKSCAN2, UBQLN4, LAMTOR2, USE1, PRR3, PPM1H, GNL1, LEMD2, COIL, DCP1A, DERL1, STX3, CCDC146, IFT56,
PIN1, LTA4H, SLC35D4, DPF1, MRPL39, EXPH5, ZNF133, ATG4D, CRYBG1, REXO1, PRKCSH, LZTR1, ODAD3, LMAN2, ZBTB37, TASP1, MRPS23, COMMD2, CWC22, MED18, NMNAT1, LZIC, DCLRE1B, AP4B1, TMEM43,
CHCHD4, SIRT4, KLHL20, CYSTM1, RALGAPB, ZNF76, SKIC2, NELFE, ENKUR, SPATA6L, PLPP6, ZNF202, SAYSD1, CIAO3, RAB11B, NBPF12, ZNF529, SNRPD3, PFKM, GUCD1, RABAC1, CPPED1, NOS3, FCSK, PROSER3,
DRG2, MRPL54, APBA3, RBM28, WDR46, PFDN6, PRAME, RNF43, ABCF2, NSA2, NPRL2, GFM2, CYB561D2, RFXANK, PIGW, MYO19, BORCS8, PPIP5K2, NUP214, GIN1, SENP1, CSRNP1, RAB33B, SPMIP8, RMND1,
DCPH1, KIF23, TRMT1L, SWT1, RPIA, TMEM41A, MRPL33, ARL4A, MARS1, ARHGAP9, ZFP91, TCAF2, KRT18, NUP107, MTOR, SREBF2, RRP15, MRPS18C, HELQ, MRPL16, GSDMD, MRPL1, EIF2D, VWA7, COG3,
WDR74, DDIT4, LTN1, ALG10, SH2B1, NDUFB2, CDC50A, WDR24, MRPL21, IGHMBP2, POLR3B, IPO13, SLC12A9, MTMR9, COPS7B, GPKOW, ATG5, WBP2, NELFA, GSE1, DPP9, ZNF749, GABPA, ATP5PF, AP1G2,
NBPF11, ZNF189, MRPL50, CASC3, PPOX, TBC1D30, KMT2D, GNS, CDK8, TIGD6, HMGXB3, DNAJC25-GNG10, DNAJC25, TEC, CZIB, SDHAF3, STX4, GPR108, ZNF181, SNX16, PLA2G12A, DRC8, NFATC4, ZNF846, CDK11A,
MVK, JOSD2, TM9SF4, MAF1, ARFGEF2, ZNF184, LSG1, ZNF652, PPP6R1, DEDD, PTMS, TRAPPC3, ZNRD2, TRIB1, EHMT2, C2, ING4, WDR87, TMEM242, SIPA1L3, S100Z, TPGS1, TBL3, TSEN54, TRMT2A,
RANBP1, GTPBP8, CASKIN2, ALDH1A2, HACD2, ZNF337, WASHC2C, HEMK1, SYBU, SNAPC5, KMT2A, MRPS15, TOR1A, SLMAP, ZNF343, LRRC37A3, ALKBH3, FIS1, AP2M1, MRPL44, DNAJC28, TMEM217, TBC1D22B, SACM1L, HUS1,
ATP5MC2, SEC22C, ARHGEF1, FBH1, C21orf58, SLC35A1, IFT52, STK40, ISY1-RAB43, ISY1, EIF3F, PRPSAP1, HAGH, FTSJ1, FAHD1, CYTH1, CAND1, TMEM230, VEZT, FGD6, IPO4, MGRN1, GINM1, FRA10AC1, ACBD3,
ATF3, LRCH4, GSTA4, FBXO24, CUTA, TRAPPC14, RBSN, NUP153, HBP1, NADK, MEIG1, GUK1, KRR1, MEA1, KLHDC3, LNPEP, HEXIM1, CNOT1, POLR1B, NDUFAF1, FAM185A, PITHD1, LCORL, MORN3, ASH2L,
RAB5A, EFHB, PSMC5, FTSJ3, CDK11B, CCRL2, SMIM13, H4C4, ANKRD28, ZNF862, ZDHHC6, VTI1A, TACO1, MTR, TMEM191C, PPIL1, ADPRHL1, DNAJC18, SCAI, ZNF224, IFT172, KBTBD6, ANAPC5, NECAP1, OTUD6B,
FABP6, SNAP47, JMJD4, VPS35L, MRS2, ZNF292, GPANK1, CSNK2B, UBXN10, PLA2G2C, ZNF74, USP9X, TEFM, CRELD2, ALG12, RAB29, STYK1, FLNA, HOXB9, GALK2, C19orf53, AAR2, ZNF721, PIGG, GPBP1L1,
CSTPP1, ZNF56P, PAMR1, GSTO1, ID3, HES4, GINS3, INPP5B, VPS41, TFEB, ERCC1, IVNS1ABP, CTR9, ZCCHC24, NOP14, GRK4, AGK, SMARCAL1, MDC1, LUC7L2, UQCC6, TUT4, RACGAP1, RAB3IL1, GNAL,
SLC18B1, ZNF764, SLC35A3, ZC3H10, DUS3L, VKORC1, SLC39A3, SCAMP4, ADAT3, PIK3CB, GPT2, IFRD1, TMEM168, JUP, CDK5RAP1, SCG3, ZNF221, ZNF850, TMEM161B, CFAP20, ASXL1, TTC6, FOXA1, DNM1L, FEM1B,
BNIP1, PPM1B, COPS4, ANKRD16, AJUBA, NBN, LOC388282, RANGAP1, FGFRL1, TTC4, METTL8, DHRS13, DCAF17, SUGCT, MPLKIP, TRAK2, STRADB, MDM2, POGLUT2, BIVM, SMPD3, ZFYVE19, DNAJC17, COQ10A, WDR20,
HSP90AA1, FDXR, MTIF2, HROB, SASS6, C17orf75, DGCR8, KYAT1, UGDH, RBM6, DDX41, KBTBD7, RAC1, ZNF260, NEDD8-MDP1, NEDD8, ITSN1, GMPR2, CRYZL1, PPA1, MKRN2, SH2D3A, SEC62, PPP2R5B, LPXN,
KCTD9, CDCA2, RPL27, MAP3K5, RAB30, CHCHD2, ZNG1E, THOC6, HCFC1R1, TBC1D19, ZNF570, ZNF569, DTX2, PPIL4, EXOSC4, ZDHHC14, ING5, GRPEL2, KAT6B, AGBL3, RABEP2, ZNF582, SCRN3, PSMB5, CIRSR,
ZCWPW1, MEPCE, ECE1, CCDC59, TATDN3, NSL1, METTL9, ZNG1C, SMARCC2, NKTR, TARBP2, USPL1, HMGB1, HEMGN, ZNF77, ZSCAN31, LAMP1, ESCO1, ACBD6, IFNAR1, PAK1IP1, COPS2, C6orf52, SREK1IP1, DNAH14,
CWC27, WDR36, TMEM109, ENOX2, ATAD3A, ZSCAN25, ZNF250, TOMM6, FMC1-LUC7L2, FMC1, VPS45, SLX4IP, SUGP1, MAU2, GTF3C5, CCNC, PHLDB3, MCF2L2, NUDT5, MRPL48, CDC123, MKRN3, SZT2, MED8, PCID2,
CUL4A, RNASEH2C, PSMD8, CCDC90B, ADIPOR1, MAZ, CLUL1, C7orf25, CBLL1, TTF2, ZER1, IL12B, ALKBH7, SLC9B1, NSUN4, WDR11, TMEM179B, SARNP, ORMDL2, NR1H2, FYCO1, VAMP5, SCYL3, EIF2S3, LARP1,
ATP5F1D, SERTAD3, HEXIM2, LOC114841035, FKBP2, TMEM160, ZNF286A, DPAGT1, RNF34, PLS1, RHEBL1, CCDC22, EXOC2, THYN1, HSPE1-MOB4, HSPE1, HSPD1, ACAD8, PSMF1, C2orf42, BAG6, PSTK, PHLPP1, TES, DHX33
